Organism: Dictyostelium discoideum
Source: Gene Ontology annotations
Aspect: molecular function
Evidence codes: IEA electronic annotation

Genes annotated directly (1):
- dio3: enables, IEA

GO term: thyroxine 5'-deiodinase activity
Catalysis of the reaction: 3,3',5-triiodo-L-thyronine + iodide + acceptor + H+ = L-thyroxine + acceptor-H2.
Identifier: GO:0004800
Synonyms: outer ring-deiodinating pathway; thyroxine 5' deiodinase activity
Parent terms: is a oxidoreductase activity, acting on X-H and Y-H to form an X-Y bond
